microRNA set: T cell receptor binding
Species: Mus musculus
Database: miEAA, miRPathDB GO Molecular function mature

microRNAs (19):
mmu-miR-673-3p, mmu-miR-291b-5p, mmu-miR-148b-3p, mmu-miR-152-3p, mmu-miR-331-3p, mmu-miR-335-5p, mmu-miR-328-3p, mmu-miR-148a-3p, mmu-miR-181c-5p, mmu-miR-1960, mmu-miR-181d-5p, mmu-miR-3074-1-3p, mmu-miR-409-3p, mmu-miR-3058-5p, mmu-miR-291a-5p, mmu-miR-486a-5p, mmu-miR-1968-5p, mmu-miR-378a-3p, mmu-miR-486b-5p
